Gene list: dorsolateral part of Med
Species: Mus musculus (genes given as human orthologs)
Database: Harmonizome dataset Allen Brain Atlas Adult Mouse Brain Tissue Gene Expression Profiles
Set type: tissue
Association: gene-tissue associations by differential expression of gene across tissues
Measurement: gene expression by in situ hybridization

High expression (1031):
NUP214, SLC30A5, CEP68, ASB7, PCDHGB2, SPATA32, CHCHD7, CLCA4, TBC1D19, PIN4, UGT2A2, TMEM202, SPG21, CCDC38, MRPL34, GLP2R, AGTR2, COMMD2, GTPBP8, ZCCHC2, FMR1, CCR7, LRRC3C, NDUFB2, TCF15,
WWOX, INCA1, VGLL1, ZNF787, PROP1, LIPI, FBXO24, LMX1A, BATF2, FUT9, IRGQ, PILRB, EIF4E2, OLFM4, VWCE, PTPRA, S100A9, DRG2, TYSND1, PCGF5, LRRC26, ATXN7, ACSL5, SLC10A3, EPHA2,
MAPKBP1, RNF34, COG6, TRIM72, TMEM185A, RLIM, SLF1, TIMM44, NEUROG2, IL7R, AKTIP, GLI2, ACOT13, SMC1A, DMGDH, G2E3, PHF8, GABRP, DIP2A, POLR2H, GPR3, UGT8, ESRRB, QRSL1, OR7A17,
SPATC1, TTC39B, PCYOX1L, FGF18, PLA2G4D, ZNF707, SAXO5, SLC37A4, LAMTOR3, SUCNR1, HLX, ZIK1, TATDN3, CHPF, PRDM16, LRRC71, DHRS13, MRPL3, SMCO2, INTS6, HCFC1R1, MAP7, GSKIP, OSM, PPP2R5B,
LVRN, PLEKHO1, TAF1C, TSPAN12, RPAIN, MON1A, ACR, RO60, OR3A3, PLAT, BPHL, KCNIP4, PRICKLE3, EPM2A, CFAP107, COXFA4L2, MPC2, PJVK, ARHGEF39, TOMM22, PDZD7, TIMM21, HAS3, MRPL10, RABEP1,
BYSL, POLRMT, MRGPRF, TMEM80, ESRRG, RNF112, IBTK, SS18L2, AMTN, UACA, ITGAX, LCP2, ST8SIA1, FBXO7, NDUFA3, S100A4, YTHDF3, MSANTD3, EPHB2, OPA3, TMEM216, PFKFB3, CEP295NL, ABCA5, BLZF1,
FNBP1, PIK3CB, ABCG1, HPD, NTAQ1, RRM2, ADGB, ANGPTL6, TMEM184C, INSC, ZNF384, FGFR2, INSR, TSNAXIP1, MICB, SAXO6, RAD51C, FAM81B, OFD1, MTO1, DLX4, OGDHL, OCEL1, KNDC1, FASTKD2,
PHEX, HDDC2, KPNA2, TFIP11, SALL4, ITGB4, TET3, RBPJ, BNIP5, IGF2R, TRMT5, INTS12, DDX52, TMEM102, MGAT5, TMEM71, CBLL1, YIF1A, KIF2B, SPAG6, TXNRD1, SELENOP, RCOR2, NR1I2, SLC46A2,
CDK17, PLEKHS1, WASF3, TALDO1, SCN8A, PAX7, NFATC2, RAB5B, AOC2, UQCR10, DRC2, FGF17, MECR, MEX3D, PTRHD1, NRL, CDKL1, TRMT13, ZSCAN10, SCNM1, ENO3, ZNF526, ZNF780B, PRIMPOL, TMEM253,
SMAD7, LOC390937, SHLD1, PLAA, USP43, C1QTNF12, OR4K1, LDAH, HSPBAP1, SLC16A1, WARS1, USP6NL, BOLA3, RIMS1, YBX2, CCDC42, BICDL1, KMT5A, DHX38, ARHGDIB, CDV3, PKLR, PAX5, N4BP3, PBX1,
LIPT2, HCN4, HDHD3, NDRG1, SMG7, TRIM3, FITM2, RADX, GOLIM4, EIF2AK2, ALS2, ZRANB1, RAB11A, MRPL41, DYDC1, ST8SIA5, CYTH3, CLDN14, RAB21, SIX2, FER, RPL7L1, TBKBP1, BTBD2, KIFC3,
SFR1, RELA, KDELR2, RASSF10, PCSK6, FNDC5, MPHOSPH8, MIF, CTBS, GANC, CRYAB, DVL3, ESS2, MECOM, GLS2, ZAR1, LATS1, PTPRCAP, ATXN7L2, KCNN3, LOC100132146, DMXL1, PDHX, DNAI2, NOTUM,
METTL16, TXLNG, ETHE1, LRRFIP1, EIF5B, PTRH1, FUNDC2, ALG10, OVCH2, RASSF4, PPP3CC, TMEM132A, THEM5, MARK1, CDK12, SELENOO, TEX2, LMTK1, NUDT12, ELOVL5, NEXN, MIGA1, KDM6B, AUH, TMEM94,
TAMM41, NSD2, MSS51, RCCD1, ZNF326, HOXC9, HNRNPL, MAZ, TMEM174, EPPK1, ERVFRD-1, ACOX2, PPDPF, DIPK1C, EN2, VAMP3, BABAM2, PDE12, PCDHGA8, TRMT2B, MORN5, LIN28A, ATP1B2, PMP22, CYP2U1,
RHOT1, ELOVL1, RALGPS1, MPC1, STEAP2, STX6, UGGT1, HEY2, TAS1R1, OLIG3, ODF1, TRIM50, DPF3, CDCP1, MIA3, ACSL4, MAP3K14, SLC4A5, UFSP2, C5orf15, VSIG10, RAD21, PUS7L, SMARCD2, COPRS,
FOSL1, POM121L2, CNTN6, PC, LRRCC1, CKLF, TSEN54, WSCD1, OR1L8, ACYP2, GSN, NOTCH1, GPR65, DOCK9, RPS6KA1, MAX, PDPN, DCP2, SLC36A1, KMT2A, DTNA, PRDX5, CADM3, NAXE, POLR1F,
TMEM169, PID1, PORCN, DIPK1B, MUTYH, MPP3, CNTNAP4, NDUFA1, MAGEA10, MYBPC3, BCAS1, ODR4, DRG1, RPRD1B, GMNN, SMC6, PXN, RPRD2, CKMT2, DNM1, PLEKHH1, KYAT3, PIGA, MYOM2, DNER,
DBX1, ATP6V1G3, IRF6, DMRT2, BTG1, SELE, QTGAL, HVCN1, ELMOD2, NOG, MAN2A1, MYRF, DAB2, MVB12B, SLC10A1, TRIM10, IFTAP, CHN2, CBLN1, ACOT2, UBE2U, PARM1, PLCL1, MMEL1, PLCH2,
TASOR, DTWD2, POFUT2, G6PD, CLDN23, CHTF18, TCF23, SVIP, CLDN11, CABLES2, CCL3L3, TTK, PIK3CA, TMEM230, XKR9, CERK, AADACL4, PIKFYVE, SLC25A27, ERMARD, RUSC1, ZNF174, CA2, PIK3R3, VWC2,
PCGF2, PIGX, TSSK2, CA5B, CYP2R1, EIF1B, TNFSF18, IQGAP3, SLC25A40, NSRP1, ADAMTS4, C16orf54, LARP4B, FAABTP, TYW3, LHFPL3, ZNF592, NUFIP2, EIF5A2, GRIA4, ZNF444, METTL4, RRAS, DNAJC12, CCL13,
CDKN3, KCNA3, COMMD9, ARHGAP5, EDA2R, MRPS10, KLK6, ABO, PITPNM1, UBN2, NREP, PTPN20, IL16, NUAK2, LRRC14B, GIP, SOX10, NPAS3, KCNJ1, DYNLT1, DCAF15, MSRB3, CORO2B, AKT1S1, PLA2G2D,
GIT2, PRSS50, FCGBP, DNMT3B, INTS11, SCO1, NKAPL, POGK, PPP6R2, EXTL2, MYPOP, INPP5E, AZIN2, GGCX, TMPRSS5, ITCH, UROS, TRIM16, PTCHD4, KCNT1, HERPUD2, MTCH2, WSCD2, CASR, CDH22,
TM2D1, MRE11, CEP43, EFCAB14, SPIRE2, EOGT, PCDHB5, TCERG1, COX17, ERC1, MTCL1, SPAG9, SPRY3, UBL3, SERPINA9, KCNG4, SUFU, ETV1, ALPK2, AIP, LYSMD1, LPXN, KRT76, ZNF219, ARMC6,
PHTF1, UBE2M, STARD9, LOC101928220, LYPLA2, PTPN21, CCDC93, ST3GAL2, RGS6, ACAD11, HECTD1, SKIC3, LMNTD2, CBLN3, MED9, SMG1, RBMS1, KCNC1, DACT1, SALL2, ATP1A4, B3GALNT2, RAB4B, TIMP4, BLM,
TRIM29, ITGB1BP1, S100A16, SIRT2, MMP13, FAM78A, CHD7, MAB21L4, PEX13, TTC1, POLR1C, DDX49, NEUROD1, APPL2, KLF3, PDE5A, APH1B, PRM3, WDFY4, NDFIP1, CASQ2, SCARF1, SERF2, KHNYN, SERTAD3,
STK17B, CDNF, PCP2, GAREM1, CCNI, B3GNT5, FAM107B, SOS1, CHST2, DIDO1, SPTB, GCDH, AGTRAP, SNRK, SEC31B, ARHGEF19, HADHB, TCHP, MYO1D, ACSBG1, ARL4C, B9D1, ATN1, MEN1, THBS1,
FPGS, FTMT, VWA8, RNF19B, ABLIM1, MVB12A, STPG3, ATF1, SCRN3, FAM185A, OSBPL7, AHCYL2, ANAPC11, PIGG, SSC5D, STK24, DMRTC2, CMTM5, CCT8, CYTH1, H4C16, IRAG2, PLXDC1, ZNF775, ZNF142,
CD70, AMBRA1, MMP24, DNM3, GDF10, NDUFB5, CYP27A1, ZNF717, MAP1A, UBASH3B, METTL3, HAS1, INHBB, RCBTB1, CCDC191, ODF2, TBC1D12, DIPK2A, ARRB1, LHX1, MSH2, GRM4, GDPD1, IFFO1, EMC7,
PCDHAC2, PYCR1, IQCF5, CYP2S1, DUSP5, AASDH, FTH1, SLC9A3, CABP7, EHD2, RUVBL1, ZNF560, PLIN3, MARCHF11, DGKD, MRPL22, SUN2, PRRG2, SOCS5, INPP4B, RDH11, PAXBP1, RMND5A, CEP76, DELE1,
RNF146, EXOC2, STRN3, TTLL5, MOG, ASTN2, NEURL4, NAA30, PGM5, RIMKLA, NOBOX, LARP4, APC, FBXO33, FAM107A, CCR9, SIAH2, NTM, SIAE, PITRM1, ING3, ZC3H12A, BICD2, PCYT1A, BABAM1,
COQ5, SOX11, PVALB, USP44, PRKAG1, INPP5B, LALBA, SLC22A4, PIERCE1, ARL6IP6, PCGF3, EXPH5, DAP, MLLT6, TDRP, AGPS, GALNT13, NOXRED1, COMMD7, MBP, PSORS1C2, SNX13, KCNK13, GGPS1, PATL1,
KLF8, DRC7, STK31, GSAP, SYNE1, GZMH, CD248, POLG2, FFAR4, NUP188, ERICH6, PAGR1, HOPX, CNOT2, SLC39A13, LRFN4, RNF128, ITPR2, RNF182, METAP1, ARHGAP31, PPP1CB, SEPTIN3, CHCT1, ZNF687,
RNF19A, RUVBL2, TIMM8A, NDUFAB1, TEN1, SEC14L4, LRP8, ZFP36L2, PES1, MTUS1, STX8, ASIC5, RASEF, ITPRIPL2, BMP2K, GPAT3, IREB2, RFT1, TSFM, SYMPK, MRM1, ATP2A3, TGIF2, NAP1L4, CHERP,
CCDC126, RRAGB, NALF1, NDUFB7, PGP, NXPH4, PTPN22, LRRC52, FAM178B, SLC20A2, RNASEH1, CEP70, CITED2, TMEM151B, PPP2R2D, GID8, SLC29A2, RBM20, HIPK2, GADD45GIP1, RAD9A, MMP2, BRD10, PPTC7, FRY,
KCNH2, DARS1, HOXD1, ZBTB46, OPTN, DPP6, SLC4A9, GPR18, RDH14, ULK1, CDC42EP4, SIAH1, TM6SF1, FLT4, LPCAT2, TPCN1, PI16, DBNDD2, CNKSR3, PDE6H, MAP7D1, MAP3K12, ASPH, SYNGR1, SNRNP200,
PSEN2, SFTPC, LOC728763, HSPG2, MRPL13, MFAP3L, ZBTB40, SPOP, MRPL54, TLR5, DACH1, CNDP2, MRPS15, BLOC1S5, GPR180, B4GALT5, RHPN1, TPST2, THOC7, PHC2, HBEGF, PACSIN2, EXOC6B, FAM117A, SIRT1,
ABHD3, NIPAL1, CDH15, ENPP6, NINJ1, RNF223, KIF13A, GPATCH11, SH3BGRL2, LOC100507656, SHMT2, SLC38A5, CDH7, ZNF322, RABGEF1, CDS1, CHGB, RAD23A, OR7C2, LRRC20, MME, CNTFR, GRIN2C, MESP2, MTSS1,
ZFP41, MORF4L1, RUNX1T1, EFCC1, ZNF48, TMEM59L, BRI3, OSTM1, RTKN2, IP6K3, TPRA1, MLPH, PSPC1, CCDC174, SENP5, MOBP, PLEKHA8, KLHL38, GNG13, PMM2, OPN3, SGCG, PPA1, SPAG4, FAAP20,
SH3BGRL, ACBD5, APOO, AFF1, LAMTOR2, RAB32, TJP2, LRAT, ZIC1, CLTRN, MED20, CLEC14A, MRPL46, RIN3, PRAP1, IL6ST, TMBIM1, ITFG2, KCNA7, TBX3, NIF3L1, CHRNG, FBXO40, CYB561A3, HERC3,
GLRX3, DNAJB14, UNC5B, GRIK2, MYH10, TLK2, FGF20, CAMKK2, OGG1, COQ10A, GLI1, LRBA, MRPL16, NAV2, CCDC61, HHATL, FOXP4, ESAM, C8B, C1orf21, CC2D1B, CCNT2, GRID2, RPS6KB2, MPLKIP,
HNRNPLL, KANK4, YPEL2, SPECC1, UBR1, DNAJC18, NPLOC4, GFOD1, ANK1, PTAR1, IKBIP, MAP3K9, COL5A1, DUSP28, DYTN, HMBOX1, PEX10, BCAR1, WWP1, PIEZO1, OSGIN2, NDE1, FRMD5, PGBD5, ENO1,
ACBD3, DHRS1, CCDC110, DOK1, DDX21, SLC45A2

Low expression (563):
MTERF4 EPCAM TRPS1 GTF3C5 LSM6 SEC63 C9orf43 RSU1 CARM1 GPR85 PRG2 POLR3H F2RL2 NME3 PDLIM7 NPY1R TMEM248 MIXL1 PQBP1 GABRB1 SMPD3 CRH PPP1R16A RNASE13 GNG2
TMEM176B PEX12 KCNV2 UTP15 FERMT1 MARVELD1 TGFB1I1 PARD6B RFC3 CYB5B SND1 IL10RB CCN3 LMBRD1 ATP11B P2RY12 PGAP1 SLC15A2 ARNT ARR3 AGBL3 RAG1 CEP63 EDDM3B HNRNPD
GSTO2 SLTM SLC14A2 LLGL2 RPS19 SENP3 SLC8A1 MUC15 PTBP1 CNMD USP11 BCL2L2 LEF1 TSPAN10 HYAL3 ENOX1 PSME1 FMO1 FLI1 LGALS12 EGFL7 ARPC1B SCN3B EYA2 SERPINB12
CCDC15 USP21 C1D POU2F2 COL22A1 RNF185 PDLIM5 SLC26A2 TRPC4 C1QC RPS15 AURKA PDE6A SSPN ADAM29 DHCR7 VSIR RASGRP2 FKBP10 CCL24 NEMP1 CES4A ARG1 RTCB PPM1M
ARHGAP19 ASPDH RPS21 PAOX CDC14B RBM19 CYP3A5 CRNKL1 KIAA1328 FCER1G SNX11 CAPZA3 FBXL6 PDE4B SLC26A8 TNFRSF19 ZXDC VMA22 TMEM175 LRRC42 KLHL5 NDST2 FRAT1 YIPF4 SRPX2
FOXD1 RILP CLEC18B EVC S100A10 CD86 CHRM1 HAO2 CPNE5 CASD1 P3H3 RHBDD2 IL34 EEF1B2 CNOT10 HNMT NECAB2 ITGA11 KDM4B SENP7 NUDT16 PGRMC1 ARHGEF16 KCNB1 STK32C
PARVG GNPAT SMTN PDGFRA ARPP21 EIPR1 PSMD3 CIAO3 ZNF334 ASPN PROC SERPINA1 TOMM6 DSC2 RPL11 CD300LB SDS WDR91 MTIF2 IFITM3 PEX5 ASIC4 B4GALT3 MTMR10 CD3E
PRDM9 DGKB ATP6V0A4 INMT ENTPD1 F10 FERMT2 SART1 HRAS PLPP2 PCDHA9 ASIC2 FIS1 KCNIP2 PNLIPRP2 HSD3B7 KCTD4 HSF2 DPF1 CRISP2 ARHGAP4 XPO7 SHMT1 ADCYAP1 CD1D
OR2T8 NLRP2 LRP5 RORB CDC42EP2 LMO7 ANKS4B CA3 FAM241B ESPL1 NLRX1 FBP2 KCNT2 CACNB1 IFT56 PDE1A LRP6 TXNDC11 LYRM2 POLR1G XPO1 PLIN2 CTDSPL2 EGR1 RPS25
NLRP5 CERS5 COMT ADD1 MARCKSL1 CST5 ARAF ADGRL3 VPS28 PCDH18 CRTC3 DKK3 NXPE4 SMC5 DCXR CIB2 WDR6 ACP2 MYOCD TMEM9 ZSCAN12 FANCL SUPT6H GPR26 GNB2
ITPA CHEK1 SMPDL3B HOMER2 CRACDL LCMT1 GRIN2B SAMSN1 GPANK1 CD5 SHISA9 LRFN5 YME1L1 CAV3 DCAF17 STMN1 SIX3 YWHAB CRTAC1 COL25A1 ANXA13 DUSP26 SNCAIP MAN2B2 ALOX12
PDIA3 LPCAT3 REEP3 HBS1L NPHP1 CSTF3 UVRAG SINHCAF CD38 LRATD1 SLX9 SMPD4 RIPPLY3 HS6ST3 RNF183 FBXO10 ARHGAP27 SGIP1 HTR2A NTRK1 ENTPD5 RPS2 PDE3B RP9 CUL7
UFSP1 HSD17B10 TFPT INPPL1 TRIQK TMPO OBI1 IKZF1 TCAF1 LIX1 RBM6 RBP4 ARHGDIA B3GALNT1 SLMAP NFYB KMT5C CAV1 WDR1 PYGM SGCE MAP1S ABHD17C PGM2 SEC61B
SAR1A SLCO2B1 GABRG3 MPG CCN4 ARF6 PLEKHA2 FBLIM1 TUT1 CLYBL MRPL30 BAIAP3 PALM3 DISP3 SBF2 ZNF43 CPLANE1 DLX6 LCN10 CCSER1 TRIM63 CHRNA2 DDB2 SATB1 EXOSC2
ZFP42 AMHR2 AP3M2 PWWP3B HTR1A ADAMTS19 STX1A ARID3B RAB3B TRPM6 CCDC59 NUMBL PCDHA10 PRR14 GRPR ALDH3A2 GK5 LRRC25 ACAD10 CDKN2C EEF1G UBAP2 FCER2 SMYD1 CXCL13
ATG4A TNNT1 C19orf44 SLC16A13 IGSF1 PPP1R12A BDNF ZMAT5 ADAMTS20 TIFA ALDOB FASLG CYLD PTH2R SH3RF3 SSH3 IFRD2 TWSG1 TRAM1L1 CCDC117 CUL2 C19orf47 MCOLN3 NUP58 TMC6
RPS23 HAP1 POLR2C SMURF1 CALHM5 TWF2 NARS2 RPL5 FBXO45 ZDBF2 CASP4 LHFPL2 MARVELD2 EXOSC7 RASSF7 FZD6 GNG5 CFB ARL6 SSBP4 GLOD4 NFU1 SYT17 LY6H C1orf35
C19orf25 ARHGEF25 SEMA3E MTHFR CBX5 ARMC8 FXYD7 GPR82 LOXL2 MICAL1 GALNTL6 LTF QPCTL SIDT1 HOXA4 PRKAR2B TGFB1 MRNIP EGFL6 CBX7 N4BP2L1 FBXL16 CSF3R MYO9B NCAPH2
NUCB2 ZNF354A CADM1 PNMT HOOK3 LAMA4 CNOT6L IFI35 BNC1 GPN2 FCF1 SNCG CHST1 CREB5 CDCA8 CMTR1 CNTN1 YY1 CNN2 DUOXA1 VSNL1 LRATD2 BCL11B BNIP2 HOXB4
MMP12 S100PBP CD163 GPD2 SYNGR3 SLC35A1 MKLN1 KDF1 ARX PLD4 RCN3 ANKRD10 CHUK CNGA4 ABI1 HACD2 CHMP4C MMP16 WDSUB1 VASH1 NMT2 MATN4 PARP9 ARF3 WASHC1
CYP1A1 TMEM245 PTPRN PPAN TTC14 ZMYM3 ARPC1A UHRF1 LASP1 EMC2 ALCAM CPA4 ARNT2 RASAL1 INTS8 MATCAP2 TCF7L2 CPNE6 TAF9 PCYOX1 ERO1A RER1 OSBPL11 MCOLN2 TAS2R10
CNFN DOCK2 NECAB1 CNTN4 SUGP2 KMO RMND5B MYL6 METTL8 PAICS KCNG3 SNCA FNDC3A ARSI NFRKB DYRK1B ZFP57 VWA5A OGFOD1 UCMA ENG DCTN2 PADI6 CENPB AMOTL1
CDH23 DYNC1LI1 ARFIP2 KLK9 RAB9A IP6K2 ADARB2 MMADHC PIK3R5 BRINP3 CHMP1A LRRC10 CISH
